Organism: Saccharomyces cerevisiae S288C
Source: Gene Ontology annotations
Aspect: biological process
Evidence codes: IDA direct assay; IEA electronic annotation; IMP mutant phenotype

Genes annotated directly (12):
- BUR2 (Bur2p): involved in, IMP (part of sno(s)RNA transcription) PMID:23109428
- CTR9 (Ctr9p): involved in, IMP (part of sno(s)RNA transcription) PMID:23109428
- GRS1 (glycine--tRNA ligase): involved in, IMP PMID:10224248
- LEO1 (Paf1-complex subunit LEO1): involved in, IMP (part of sno(s)RNA transcription) PMID:23109428
- NSI1 (Nsi1p): involved in, IEA
- PAF1 (Paf1p): involved in, IMP (part of sno(s)RNA transcription) PMID:23109428
- RAD6 (E2 ubiquitin-conjugating protein RAD6): involved in, IMP (part of sno(s)RNA transcription) PMID:23109428
- REB1 (DNA-binding protein REB1): involved in, IEA
- RTF1 (RNA polymerase-associated protein): involved in, IMP (part of sno(s)RNA transcription) PMID:23109428
- SEN1 (DNA/RNA helicase SEN1): involved in, IMP PMID:23748379; IDA PMID:36864660
- SET2 (histone methyltransferase SET2): involved in, IMP (part of sno(s)RNA transcription) PMID:23109428
- SUP45 (translation termination factor eRF1): involved in, IMP (part of sno(s)RNA transcription) PMID:23109428

Further genes annotated to more specific terms (57):
- CFT1 (cleavage/polyadenylation factor CFT1)
- CFT2 (cleavage polyadenylation factor subunit CFT2)
- CHD1 (chromatin-remodeling ATPase CHD1)
- DBP2 (DEAD-box ATP-dependent RNA helicase DBP2)
- ESS1 (peptidylprolyl isomerase ESS1)
- FIP1 (cleavage polyadenylation factor subunit FIP1)
- FKH1 (forkhead family transcription factor FKH1)
- GLC7 (type 1 serine/threonine-protein phosphatase catalytic subunit GLC7)
- GRC3 (polynucleotide 5'-hydroxyl-kinase)
- ISW1 (chromatin-remodeling ATPase ISW1)
- ISW2 (DNA translocase)
- MPE1 (cleavage polyadenylation factor subunit MPE1)
- NAB3 (Nab3p)
- NRD1 (Nrd1 complex RNA-binding subunit)
- PAP1 (polynucleotide adenylyltransferase PAP1)
- PCF11 (Pcf11p)
- PFS2 (cleavage polyadenylation factor subunit PFS2)
- PTA1 (RNA-processing protein PTA1)
- PTI1 (cleavage polyadenylation factor subunit PTI1)
- RAI1 (decapping nuclease)
- RAT1 (ssRNA exonuclease RAT1)
- REF2 (RNA-processing protein REF2)
- RET1 (DNA-directed RNA polymerase III core subunit RET1)
- RNT1 (ribonuclease III)
- RPA12 (DNA-directed RNA polymerase I core subunit RPA12)
- RPA135 (DNA-directed RNA polymerase I core subunit RPA135)
- RPA14 (DNA-directed RNA polymerase I subunit RPA14)
- RPA190 (DNA-directed RNA polymerase I core subunit RPA190)
- RPA34 (DNA-directed RNA polymerase I subunit RPA34)
- RPA43 (DNA-directed RNA polymerase I subunit RPA43)
- RPA49 (DNA-directed RNA polymerase I subunit RPA49)
- RPB10 (DNA-directed RNA polymerase core subunit RPB10)
- RPB11 (DNA-directed RNA polymerase II core subunit RPB11)
- RPB3 (DNA-directed RNA polymerase II core subunit RPB3)
- RPB5 (DNA-directed RNA polymerase core subunit RPB5)
- RPB8 (DNA-directed RNA polymerase core subunit RPB8)
- RPC10 (DNA-directed RNA polymerase core subunit RPC10)
- RPC11 (DNA-directed RNA polymerase III core subunit RPC11)
- RPC17 (DNA-directed RNA polymerase III subunit RPC17)
- RPC19 (DNA-directed RNA polymerase core subunit RPC19)
- RPC25 (DNA-directed RNA polymerase III subunit RPC25)
- RPC31 (DNA-directed RNA polymerase III subunit C31)
- RPC34 (DNA-directed RNA polymerase III subunit C34)
- RPC37 (DNA-directed RNA polymerase III subunit C37)
- RPC40 (DNA-directed RNA polymerase core subunit RPC40)
- RPC53 (DNA-directed RNA polymerase III subunit C53)
- RPC82 (DNA-directed RNA polymerase III subunit C82)
- RPO21 (DNA-directed RNA polymerase II core subunit RPO21)
- RPO26 (DNA-directed RNA polymerase core subunit RPO26)
- RPO31 (DNA-directed RNA polymerase III core subunit RPO31)
- SRB5 (Srb5p)
- SSU72 (RNA polymerase II subunit A C-terminal domain phosphatase)
- SUB1 (chromatin-binding transcription coactivator SUB1)
- SWD2 (WD-repeat containing protein SWD2)
- SYC1 (cleavage polyadenylation factor subunit SYC1)
- YSH1 (cleavage polyadenylation factor subunit YSH1)
- YTH1 (cleavage polyadenylation factor RNA-binding subunit YTH1)

GO term: DNA-templated transcription termination
The completion of transcription: the RNA polymerase pauses, the RNA-DNA hybrid dissociates, followed by the release of the RNA polymerase from its DNA template.
Identifier: GO:0006353
Synonyms: DNA-dependent transcription, termination; DNA-templated transcription, termination; termination of DNA-dependent transcription; termination of transcription, DNA-dependent
Parent terms: is a RNA biosynthetic process; part of DNA-templated transcription
Child terms with annotated genes: termination of RNA polymerase I transcription (18); termination of RNA polymerase II transcription (34); termination of RNA polymerase III transcription (18)
